transverse filament
Xenopus tropicalis, Gene Ontology annotations

A structural unit of the synaptonemal complex that spans the regions between the lateral elements and connects them.

Identifier: GO:0000802
Parent terms: is a cellular anatomical structure; part of synaptonemal complex
Aspect: cellular component
Evidence codes: IBA biological aspect of ancestor

Genes annotated directly (1):
- sycp1 (synaptonemal complex protein 1): is active in, IBA
